Ribonucleotide reductase complex (RNRC)
Drosophila melanogaster, FlyBase gene groups

Identifier: FBgg0002006

Members (2):
- RnrL (Ribonucleoside diphosphate reductase large subunit)
- RnrS (Ribonucleoside diphosphate reductase small subunit)
